Organism: Homo sapiens
Source: miEAA, TransmiR Transcription factors precursor

microRNAs (621):
hsa-let-7g, hsa-let-7i, hsa-mir-101-1, hsa-mir-101-2, hsa-mir-10392, hsa-mir-10393, hsa-mir-10394, hsa-mir-10395, hsa-mir-10396a, hsa-mir-10397, hsa-mir-10398, hsa-mir-10399, hsa-mir-103a-1, hsa-mir-103a-2, hsa-mir-10400, hsa-mir-10522, hsa-mir-10523, hsa-mir-106b, hsa-mir-107, hsa-mir-1178, hsa-mir-1182, hsa-mir-1184-1, hsa-mir-1200, hsa-mir-12114, hsa-mir-12115,
hsa-mir-12119, hsa-mir-12122, hsa-mir-12127, hsa-mir-12129, hsa-mir-12130, hsa-mir-12132, hsa-mir-12133, hsa-mir-12135, hsa-mir-12136, hsa-mir-1225, hsa-mir-1226, hsa-mir-1227, hsa-mir-1229, hsa-mir-1233-1, hsa-mir-1233-2, hsa-mir-1234, hsa-mir-1237, hsa-mir-1238, hsa-mir-1244-1, hsa-mir-1248, hsa-mir-1249, hsa-mir-1252, hsa-mir-1255a, hsa-mir-1255b-2, hsa-mir-1256,
hsa-mir-1271, hsa-mir-1272, hsa-mir-1273h, hsa-mir-1276, hsa-mir-1278, hsa-mir-128-1, hsa-mir-128-2, hsa-mir-1281, hsa-mir-1285-1, hsa-mir-1286, hsa-mir-1288, hsa-mir-1289-1, hsa-mir-1290, hsa-mir-1291, hsa-mir-1292, hsa-mir-1294, hsa-mir-1296, hsa-mir-1301, hsa-mir-1302-10, hsa-mir-1302-11, hsa-mir-1302-2, hsa-mir-1302-3, hsa-mir-1302-9, hsa-mir-1304, hsa-mir-1306,
hsa-mir-1322, hsa-mir-1343, hsa-mir-142, hsa-mir-146a, hsa-mir-146b, hsa-mir-151a, hsa-mir-1537, hsa-mir-1538, hsa-mir-1539, hsa-mir-155, hsa-mir-15a, hsa-mir-15b, hsa-mir-16-1, hsa-mir-16-2, hsa-mir-17, hsa-mir-1825, hsa-mir-1843, hsa-mir-188, hsa-mir-18a, hsa-mir-1908, hsa-mir-1909, hsa-mir-191, hsa-mir-1910, hsa-mir-1914, hsa-mir-1915,
hsa-mir-193b, hsa-mir-196b, hsa-mir-1976, hsa-mir-19a, hsa-mir-19b-1, hsa-mir-20a, hsa-mir-210, hsa-mir-2110, hsa-mir-2116, hsa-mir-219a-1, hsa-mir-2277, hsa-mir-2278, hsa-mir-2355, hsa-mir-23b, hsa-mir-24-1, hsa-mir-2467, hsa-mir-25, hsa-mir-26a-2, hsa-mir-27b, hsa-mir-28, hsa-mir-2861, hsa-mir-2909, hsa-mir-3064, hsa-mir-30c-1, hsa-mir-30e,
hsa-mir-3115, hsa-mir-3116-1, hsa-mir-3120, hsa-mir-3121, hsa-mir-3126, hsa-mir-3128, hsa-mir-3130-2, hsa-mir-3133, hsa-mir-3134, hsa-mir-3135a, hsa-mir-3136, hsa-mir-3137, hsa-mir-3138, hsa-mir-3139, hsa-mir-3140, hsa-mir-3142, hsa-mir-3143, hsa-mir-3150a, hsa-mir-3153, hsa-mir-3155a, hsa-mir-3160-1, hsa-mir-3161, hsa-mir-3162, hsa-mir-3163, hsa-mir-3164,
hsa-mir-3170, hsa-mir-3173, hsa-mir-3174, hsa-mir-3176, hsa-mir-3177, hsa-mir-3180-2, hsa-mir-3180-3, hsa-mir-3180-5, hsa-mir-3181, hsa-mir-3183, hsa-mir-3184, hsa-mir-3188, hsa-mir-3190, hsa-mir-3191, hsa-mir-3192, hsa-mir-3194, hsa-mir-3198-1, hsa-mir-3199-2, hsa-mir-32, hsa-mir-320a, hsa-mir-320b-1, hsa-mir-33a, hsa-mir-33b, hsa-mir-340, hsa-mir-345,
hsa-mir-3605, hsa-mir-3609, hsa-mir-3610, hsa-mir-3611, hsa-mir-3613, hsa-mir-3614, hsa-mir-3615, hsa-mir-3618, hsa-mir-362, hsa-mir-3620, hsa-mir-3648-2, hsa-mir-3654, hsa-mir-3655, hsa-mir-3657, hsa-mir-3658, hsa-mir-365a, hsa-mir-3661, hsa-mir-3665, hsa-mir-3666, hsa-mir-3671, hsa-mir-3677, hsa-mir-3678, hsa-mir-3680-2, hsa-mir-3684, hsa-mir-3688-2,
hsa-mir-3692, hsa-mir-3714, hsa-mir-378a, hsa-mir-378d-2, hsa-mir-378e, hsa-mir-378i, hsa-mir-3908, hsa-mir-3912, hsa-mir-3913-1, hsa-mir-3917, hsa-mir-3922, hsa-mir-3939, hsa-mir-3941, hsa-mir-3942, hsa-mir-3943, hsa-mir-3944, hsa-mir-3960, hsa-mir-423, hsa-mir-425, hsa-mir-4263, hsa-mir-4285, hsa-mir-4292, hsa-mir-4295, hsa-mir-4296, hsa-mir-4308,
hsa-mir-4312, hsa-mir-4315-1, hsa-mir-4315-2, hsa-mir-4317, hsa-mir-4322, hsa-mir-4326, hsa-mir-4422, hsa-mir-4434, hsa-mir-4438, hsa-mir-4439, hsa-mir-4440, hsa-mir-4441, hsa-mir-4442, hsa-mir-4444-1, hsa-mir-4446, hsa-mir-4448, hsa-mir-4449, hsa-mir-4453, hsa-mir-4458, hsa-mir-4466, hsa-mir-4467, hsa-mir-4469, hsa-mir-4470, hsa-mir-4473, hsa-mir-4474,
hsa-mir-4476, hsa-mir-4477b, hsa-mir-4479, hsa-mir-4480, hsa-mir-4482, hsa-mir-4485, hsa-mir-4498, hsa-mir-4499, hsa-mir-4505, hsa-mir-4511, hsa-mir-4514, hsa-mir-4515, hsa-mir-4517, hsa-mir-4519, hsa-mir-4522, hsa-mir-4523, hsa-mir-4525, hsa-mir-4526, hsa-mir-4530, hsa-mir-4534, hsa-mir-4540, hsa-mir-4632, hsa-mir-4633, hsa-mir-4635, hsa-mir-4637,
hsa-mir-4639, hsa-mir-4641, hsa-mir-4642, hsa-mir-4644, hsa-mir-4647, hsa-mir-4651, hsa-mir-4653, hsa-mir-4654, hsa-mir-4655, hsa-mir-4657, hsa-mir-4658, hsa-mir-4659a, hsa-mir-4660, hsa-mir-4665, hsa-mir-4667, hsa-mir-4668, hsa-mir-4669, hsa-mir-4673, hsa-mir-4674, hsa-mir-4676, hsa-mir-4677, hsa-mir-4680, hsa-mir-4681, hsa-mir-4683, hsa-mir-4685,
hsa-mir-4687, hsa-mir-4688, hsa-mir-4690, hsa-mir-4695, hsa-mir-4698, hsa-mir-4700, hsa-mir-4701, hsa-mir-4706, hsa-mir-4707, hsa-mir-4721, hsa-mir-4722, hsa-mir-4723, hsa-mir-4729, hsa-mir-4730, hsa-mir-4733, hsa-mir-4738, hsa-mir-4741, hsa-mir-4742, hsa-mir-4744, hsa-mir-4745, hsa-mir-4747, hsa-mir-4748, hsa-mir-4749, hsa-mir-4751, hsa-mir-4753,
hsa-mir-4754, hsa-mir-4755, hsa-mir-4761, hsa-mir-4762, hsa-mir-4766, hsa-mir-4767, hsa-mir-4771-2, hsa-mir-4774, hsa-mir-4775, hsa-mir-4777, hsa-mir-4779, hsa-mir-4781, hsa-mir-4782, hsa-mir-4784, hsa-mir-4785, hsa-mir-4786, hsa-mir-4794, hsa-mir-4795, hsa-mir-4796, hsa-mir-4797, hsa-mir-4799, hsa-mir-4800, hsa-mir-4804, hsa-mir-484, hsa-mir-4999,
hsa-mir-499a, hsa-mir-5001, hsa-mir-5003, hsa-mir-5006, hsa-mir-5009, hsa-mir-500a, hsa-mir-500b, hsa-mir-501, hsa-mir-502, hsa-mir-5047, hsa-mir-505, hsa-mir-5088, hsa-mir-5090, hsa-mir-5091, hsa-mir-5094, hsa-mir-5188, hsa-mir-5190, hsa-mir-5192, hsa-mir-532, hsa-mir-548aa-2, hsa-mir-548ac, hsa-mir-548al, hsa-mir-548ar, hsa-mir-548au, hsa-mir-548aw,
hsa-mir-548c, hsa-mir-548d-1, hsa-mir-548e, hsa-mir-548j, hsa-mir-548k, hsa-mir-548o-2, hsa-mir-548s, hsa-mir-548t, hsa-mir-548v, hsa-mir-550a-1, hsa-mir-550a-2, hsa-mir-550a-3, hsa-mir-551a, hsa-mir-551b, hsa-mir-553, hsa-mir-555, hsa-mir-556, hsa-mir-5579, hsa-mir-558, hsa-mir-5581, hsa-mir-5582, hsa-mir-5585, hsa-mir-5586, hsa-mir-5587, hsa-mir-562,
hsa-mir-564, hsa-mir-568, hsa-mir-5682, hsa-mir-5684, hsa-mir-5687, hsa-mir-5688, hsa-mir-5690, hsa-mir-5692c-2, hsa-mir-5696, hsa-mir-5697, hsa-mir-5703, hsa-mir-5706, hsa-mir-575, hsa-mir-576, hsa-mir-5787, hsa-mir-579, hsa-mir-580, hsa-mir-581, hsa-mir-583, hsa-mir-586, hsa-mir-590, hsa-mir-591, hsa-mir-593, hsa-mir-597, hsa-mir-604,
hsa-mir-605, hsa-mir-607, hsa-mir-6070, hsa-mir-6075, hsa-mir-6079, hsa-mir-6081, hsa-mir-6084, hsa-mir-609, hsa-mir-6090, hsa-mir-611, hsa-mir-612, hsa-mir-6125, hsa-mir-613, hsa-mir-616, hsa-mir-618, hsa-mir-620, hsa-mir-621, hsa-mir-623, hsa-mir-624, hsa-mir-625, hsa-mir-627, hsa-mir-628, hsa-mir-629, hsa-mir-632, hsa-mir-634,
hsa-mir-636, hsa-mir-637, hsa-mir-638, hsa-mir-640, hsa-mir-641, hsa-mir-643, hsa-mir-644a, hsa-mir-647, hsa-mir-6501, hsa-mir-6502, hsa-mir-6504, hsa-mir-6505, hsa-mir-6506, hsa-mir-6508, hsa-mir-6509, hsa-mir-6511a-1, hsa-mir-6511b-1, hsa-mir-6512, hsa-mir-6514, hsa-mir-6515, hsa-mir-6529, hsa-mir-658, hsa-mir-659, hsa-mir-660, hsa-mir-661,
hsa-mir-664a, hsa-mir-664b, hsa-mir-671, hsa-mir-6717, hsa-mir-6726, hsa-mir-6727, hsa-mir-6728, hsa-mir-6729, hsa-mir-6732, hsa-mir-6734, hsa-mir-6735, hsa-mir-6736, hsa-mir-6738, hsa-mir-6739, hsa-mir-6740, hsa-mir-6741, hsa-mir-6742, hsa-mir-6743, hsa-mir-6745, hsa-mir-6746, hsa-mir-6748, hsa-mir-6749, hsa-mir-6750, hsa-mir-6751, hsa-mir-6758,
hsa-mir-6759, hsa-mir-676, hsa-mir-6762, hsa-mir-6763, hsa-mir-6766, hsa-mir-6767, hsa-mir-6769a, hsa-mir-6770-1, hsa-mir-6770-3, hsa-mir-6774, hsa-mir-6775, hsa-mir-6776, hsa-mir-6777, hsa-mir-6778, hsa-mir-6779, hsa-mir-6780a, hsa-mir-6782, hsa-mir-6783, hsa-mir-6784, hsa-mir-6786, hsa-mir-6787, hsa-mir-6789, hsa-mir-6793, hsa-mir-6797, hsa-mir-6799,
hsa-mir-6801, hsa-mir-6802, hsa-mir-6803, hsa-mir-6804, hsa-mir-6806, hsa-mir-6807, hsa-mir-6808, hsa-mir-6810, hsa-mir-6816, hsa-mir-6818, hsa-mir-6820, hsa-mir-6821, hsa-mir-6822, hsa-mir-6824, hsa-mir-6825, hsa-mir-6829, hsa-mir-6832, hsa-mir-6835, hsa-mir-6836, hsa-mir-6839, hsa-mir-6840, hsa-mir-6842, hsa-mir-6847, hsa-mir-6848, hsa-mir-6849,
hsa-mir-6850, hsa-mir-6852, hsa-mir-6853, hsa-mir-6855, hsa-mir-6856, hsa-mir-6857, hsa-mir-6859-1, hsa-mir-6861, hsa-mir-6862-1, hsa-mir-6862-2, hsa-mir-6864, hsa-mir-6865, hsa-mir-6866, hsa-mir-6869, hsa-mir-6871, hsa-mir-6874, hsa-mir-6876, hsa-mir-6877, hsa-mir-6879, hsa-mir-6880, hsa-mir-6881, hsa-mir-6882, hsa-mir-6883, hsa-mir-6888, hsa-mir-6889,
hsa-mir-6891, hsa-mir-6892, hsa-mir-6893, hsa-mir-6894, hsa-mir-6895, hsa-mir-7-1, hsa-mir-708, hsa-mir-7106, hsa-mir-7108, hsa-mir-7109, hsa-mir-7110, hsa-mir-7111, hsa-mir-7112, hsa-mir-7114, hsa-mir-744, hsa-mir-760, hsa-mir-761, hsa-mir-762, hsa-mir-765, hsa-mir-766, hsa-mir-7705, hsa-mir-7706, hsa-mir-7845, hsa-mir-7846, hsa-mir-7854,
hsa-mir-7974, hsa-mir-7976, hsa-mir-8055, hsa-mir-8057, hsa-mir-8064, hsa-mir-8066, hsa-mir-8072, hsa-mir-8086, hsa-mir-877, hsa-mir-9-2, hsa-mir-921, hsa-mir-922, hsa-mir-92a-1, hsa-mir-93, hsa-mir-933, hsa-mir-937, hsa-mir-938, hsa-mir-939, hsa-mir-940, hsa-mir-942, hsa-mir-943

microRNA set: CXXC1
